Gene list: CORL23-lung
Species: Homo sapiens
Database: Enrichr library Achilles fitness
Set type: genes whose shRNA knockdown changes the fitness of a cancer cell line more than in other lines
Resource: http://www.broadinstitute.org/achilles

Fitness increased (111):
- NCOA2 (nuclear receptor coactivator 2)
- PDE6D (phosphodiesterase 6D)
- RGS18 (regulator of G protein signaling 18)
- ARAP3 (ArfGAP with RhoGAP domain, ankyrin repeat and PH domain 3)
- RGL4 (ral guanine nucleotide dissociation stimulator like 4)
- HNF4G (hepatocyte nuclear factor 4 gamma)
- WFDC10B (WAP four-disulfide core domain 10B)
- PIK3CG (phosphatidylinositol-4,5-bisphosphate 3-kinase catalytic subunit gamma)
- EPB41 (erythrocyte membrane protein band 4.1)
- ARHGEF15 (Rho guanine nucleotide exchange factor 15)
- SYT4 (synaptotagmin 4)
- CYP2A13 (cytochrome P450 family 2 subfamily A member 13)
- PDCD1 (programmed cell death 1)
- TPST2 (tyrosylprotein sulfotransferase 2)
- ZNF248 (zinc finger protein 248)
- KIF16B (kinesin family member 16B)
- MTHFD2 (methylenetetrahydrofolate dehydrogenase (NADP+ dependent) 2, methenyltetrahydrofolate cyclohydrolase)
- TSC22D3 (TSC22 domain family member 3)
- UBE2D2 (ubiquitin conjugating enzyme E2 D2)
- SLC12A1 (solute carrier family 12 member 1)
- GTF2I (general transcription factor IIi)
- MSMO1 (methylsterol monooxygenase 1)
- SOAT2 (sterol O-acyltransferase 2)
- ASL (argininosuccinate lyase)
- ACTL8 (actin like 8)
- DUS3L (dihydrouridine synthase 3 like)
- AIRE (autoimmune regulator)
- STAT6 (signal transducer and activator of transcription 6)
- IMPG2 (interphotoreceptor matrix proteoglycan 2)
- KRT28 (keratin 28)
- ACHE (acetylcholinesterase (Yt blood group))
- ETV6 (ETS variant transcription factor 6)
- OR2L13 (olfactory receptor family 2 subfamily L member 13)
- GATAD2A (GATA zinc finger domain containing 2A)
- EIF3F (eukaryotic translation initiation factor 3 subunit F)
- CNTFR (ciliary neurotrophic factor receptor)
- HUWE1 (HECT, UBA and WWE domain containing E3 ubiquitin protein ligase 1)
- TRIM39-RPP21 (TRIM39-RPP21 readthrough)
- PRKDC (protein kinase, DNA-activated, catalytic subunit)
- ZNF573 (zinc finger protein 573)
- OR2G2 (olfactory receptor family 2 subfamily G member 2)
- AGPAT3 (1-acylglycerol-3-phosphate O-acyltransferase 3)
- YPEL2 (yippee like 2)
- RPL22 (ribosomal protein L22)
- TRIP12 (thyroid hormone receptor interactor 12)
- EOMES (eomesodermin)
- BHMT2 (betaine--homocysteine S-methyltransferase 2)
- MFSD11 (major facilitator superfamily domain containing 11)
- PARP14 (poly(ADP-ribose) polymerase family member 14)
- LIPE (lipase E, hormone sensitive type)
- DMRT3 (doublesex and mab-3 related transcription factor 3)
- TBX3 (T-box transcription factor 3)
- CARM1 (coactivator associated arginine methyltransferase 1)
- SIRPA (signal regulatory protein alpha)
- SLC25A12 (solute carrier family 25 member 12)
- MKX (mohawk homeobox)
- STK17A (serine/threonine kinase 17a)
- EIF2B5 (eukaryotic translation initiation factor 2B subunit epsilon)
- PSME1 (proteasome activator subunit 1)
- BMPR1A (bone morphogenetic protein receptor type 1A)
- NSMCE1 (NSE1 component of SMC5/6 complex)
- BRPF3 (bromodomain and PHD finger containing 3)
- NCBP2 (nuclear cap binding protein subunit 2)
- KRT13 (keratin 13)
- ZRANB1 (zinc finger RANBP2-type containing 1)
- ZBTB33 (zinc finger and BTB domain containing 33)
- KRT18 (keratin 18)
- ZFP91-CNTF (ZFP91-CNTF readthrough (NMD candidate))
- SSB (small RNA binding exonuclease protection factor La)
- NAAA (N-acylethanolamine acid amidase)
- PSMA4 (proteasome 20S subunit alpha 4)
- GCM1 (GCM transcription factor 1)
- TRPM3 (transient receptor potential cation channel subfamily M member 3)
- CASP14 (caspase 14)
- TRIP6 (thyroid hormone receptor interactor 6)
- SULT1C2 (sulfotransferase family 1C member 2)
- GTPBP4 (GTP binding protein 4)
- TDRD9 (tudor domain containing 9)
- ARNT (aryl hydrocarbon receptor nuclear translocator)
- PSKH2 (protein serine kinase H2)
- NEDD8 (NEDD8 ubiquitin like modifier)
- CNTF (ciliary neurotrophic factor)
- LOC729739
- PTGFR (prostaglandin F receptor)
- GPM6B (glycoprotein M6B)
- KHSRP (KH-type splicing regulatory protein)
- PNPLA6 (patatin like domain 6, lysophospholipase)
- STX12 (syntaxin 12)
- CCNT2 (cyclin T2)
- CABP1 (calcium binding protein 1)
- MAD1L1 (mitotic arrest deficient 1 like 1)
- CPN1 (carboxypeptidase N subunit 1)
- KCNJ15 (potassium inwardly rectifying channel subfamily J member 15)
- SLC37A1 (solute carrier family 37 member 1)
- CST11 (cystatin 11)
- KCTD10 (potassium channel tetramerization domain containing 10)
- KRT6A (keratin 6A)
- ZBTB45 (zinc finger and BTB domain containing 45)
- CCND3 (cyclin D3)
- SEC24D (SEC24 homolog D, COPII component)
- RNASE4 (ribonuclease A family member 4)
- AP2S1 (adaptor related protein complex 2 subunit sigma 1)
- BCHE (butyrylcholinesterase)
- FGF13 (fibroblast growth factor 13)
- DDX3X (DEAD-box helicase 3 X-linked)
- ZMYND11 (zinc finger MYND-type containing 11)
- RPP21 (ribonuclease P subunit p21)
- IGF2BP1 (insulin like growth factor 2 mRNA binding protein 1)
- LRRFIP2 (LRR binding FLII interacting protein 2)
- ITGAV (integrin subunit alpha V)
- ADAR (adenosine deaminase RNA specific)

Fitness decreased (263):
WNT4, PMM1, RBM26-AS1, MED1, LOC389834, COQ10B, PRXL2A, EGFL6, AKR1B10, TPCN2, MCOLN2, IQCC, ZNF658, AP3M1, PARVA, MYL12A, TIPE3, GPX1, DHH, FNTA, NR2F6, CA5B, PXMP4, FBXW4P1, DCAF16,
PTPN14, TTPA, HOXD11, LOC100507079, GPR31, METTL2B, LILRP2, INTS3, FDPSP2, CSF1, TACC3, LINC00102, L1TD1, LOC390705, ITGA4, UTP23, IL1R1, RTL10, FGD5, ZNF136, UBR5, KLK4, RUNDC1, METRN, CYP2W1,
PDE7A, PAK1IP1, TCTN1, GCNT2, RRAGC, METAP2, FERMT1, PRPF38B, ELMOD1, SLCO1B1, MECR, SGCB, SLC6A9, TIGAR, CASP8AP2, UGGT1, BTN2A3P, NELL1, ZFP90, DNAJB13, LOC100131257, CENPA, TUBGCP4, SYCP2L, CALML5,
H4C13, TSC1, ADGRL2, CAMKK2, MORC3, LOC256880, RAB27A, IDS, PPARD, LOC440700, MICOS10, MED9, ZHX3, KIF1C, MXD3, SLC25A27, QPRT, MRI1, LOC100506499, DMC1, LOC729732, ZBTB8A, NPTN, C1orf167, USP40,
NLRP12, AP4S1, ARHGDIG, SULT1C4, KLHL27, GAREM2, CCDC198, TRMT9B, ETV7, ATP5MF-PTCD1, TSIX, PDE6A, ZNF44, XIST, HMGCS1, ABRAXAS1, POLR1C, RUBCN, LILRA4, FOXM1, METTL2A, GALNS, GRM6, ZNF829, LOC647208,
TCOF1, GPN3, LOC440704, NAIP, PGAM1, POLR2K, PPP2R3B, PTCD1, DTWD2, LIN28A, HACD3, ALYREF, ADORA1, GTF2H5, SCNN1G, SCIN, RBBP7, ZG16, CXCL2, UTP14C, TIPE1, NDUFAF1, PRR11, NUP214, LRRC2,
DGKH, TAS2R45, CYP20A1, SEPTIN14, RAB3B, PAFAH1B1, CXCR6, ZNF561, NUP58, AHCYL1, LOC100294362, API5, LOC100129518, PTAFR, TRAF3IP2, IFNA8, NAA16, GNB4, FAM177A1, SGSM1, SLC14A1, SRSF10, ZFP14, EGFEM1P, RBBP4,
ANKRD20A9P, ZNF658B, PRKN, DGKE, ADORA2A-AS1, IPO9, PPM1B, QRSL1, TNFRSF9, ARL16, ERLIN2, SYT9, YARS2, MLC1, WNK1, AFF1, PIGX, SULT2A1, ATAD3C, LLPH, ARSD, LOC283299, SPN, INE2, ZNF655,
NAALAD2, C6orf132, UGT2A1, RAB11FIP4, WDR82, RAB29, DHX33, MTG2, URI1, CHRNA5, BEND2, CHDH, EPCIP, RFPL1S, MRPL38, ZNF137P, NUDT1, FAM20A, COX8A, PPP2R2A, MED14, RPS6, MARF1, ZNF204P, ARHGEF39,
GCLM, SLC16A12, RRM2, PHC3, PHAX, GTPBP3, C2orf15, RHOB, POP5, MCMDC2, PARP12, CLXN, TSSK3, CFLAR, RHOA, COA8, TRA2A, NIFK, RBBP5, AP1S3, PABIR3, COMT, RAB43, SEMA5A, PLPPR1,
CYP2C9, HSCB, PMPCB, MNT, MYL12B, ALDH3B1, STON2, DDX51, PDP2, P2RX7, LOC285819, BOLA3-DT, IKZF2
